PMC4523019 F2
Homo sapiens, Enrichr library PFOCR Pathways 2023

Study: PMC4523019
Set type: genes read from a pathway figure of a published paper
Resource: https://pfocr.wikipathways.org/

Genes (51):
APOL1 APOL6 BMF BST2 C1QB CARD17P CEACAM1 CEACAM2 CHAC1 CISH CXCL1 CXCL9 GBP1 GM15753 GM16026 HERC5 HRK IFIT2 IFIT3 IFIT3B IFITM3 IGFBP4 IRF9 ISG15 LAMP3
LGALS9 LOC102638047 LOC677525 MMP2 OAS1 OAS1A OAS1G OAS2 OAS3 PARP12 PLAAT4 PLSCR1 PSME2 RIGI RSAD2 RTP4 SOCS1 SP110 SPRY4 TAP1 TAP2 TLR3 TNFSF13B TRIM14 TRIM22
USP18
